Organism: Homo sapiens
Source: Harmonizome dataset GAD Gene-Disease Associations
Set type: disease
Association: gene-disease associations curated from genetic association studies
Measurement: genetic association by data aggregation from genome-wide association and other genetic association studies

Genes (2):
- MC2R (melanocortin 2 receptor)
- OPRM1 (opioid receptor mu 1)

Gene list: cortisol
A C21-steroid that is pregn-4-ene substituted by oxo groups at positions 3 and 20 and hydroxy groups at positions 11, 17 and 21. Cortisol is a corticosteroid hormone or glucocorticoid produced by zona fasciculata of the adrenal cortex, which is a part of the adrenal gland. It is usually referred to as the stress hormone as it is involved in response to stress and anxiety, controlled by corticotropin-releasing hormone (CRH). It increases blood pressure and blood sugar, and reduces immune responses (Chemical Entities of Biological Interest Ontology, CHEBI_17650)
